Structure: hard palate
Species: Mus musculus
Database: Alliance of Genome Resources curated wild-type expression
Identifier: EMAPA:18952
Parent terms: part of secondary palate
Child terms with annotated genes: hard palate epithelium (2); hard palate mesenchyme (1); nasopalatine duct (1); hard palate palatal rugae (36); hard palate bony part (3)
Aspect: anatomical structure

Genes expressed here (3):
- Il11ra1 (interleukin 11 receptor subunit alpha 1): (TS28, RNA in situ) PMID:21741611
- Mapk1 (mitogen-activated protein kinase 1): (TS24, immunohistochemistry) PMID:18203667; (TS27, immunohistochemistry) PMID:26718736
- Mapk3 (mitogen-activated protein kinase 3): (TS24, immunohistochemistry) PMID:18203667; (TS27, immunohistochemistry) PMID:26718736

Further genes annotated to more specific terms (43):
Shh, Fgfr4, Bcl11b, Sfrp5, Etv5, Tas2r131, Bmp4, Vangl2, Spry2, Meox2, Mapk8, Fgf3, Notch1, Ror2, Pax9, Smo, Barx1, Wnt5a, Celsr1, Pitx2, Ptch2, Fgf10, Ibsp, Spry1, Sprr1a,
Fgf9, Spry4, Bglap, Bglap2, Gli1, Gli3, Fgfr1, Wnt11, Shox2, Fgf8, Ptch1, Fgf6, Wnt6, Gli2, Fgfr2, Fgf18, Fgf16, Fgf2
